# Zdhhc20

Organism: Mus musculus
Source: miEAA, NPInter mature

microRNAs (3):
- mmu-miR-345-3p
- mmu-miR-883b-3p
- mmu-miR-883a-3p
